LINC00645 (long independently transcribed non-coding RNA 645)
Homo sapiens, LncTarD

Positively regulated targets (1):
- ZEB1 (zinc finger E-box binding homeobox 1): Glioma, ceRNA(miR-205-3p), cell proliferation(+);cell stemness(+);cell migration(+);cell invasion(+);ce; PMID 31558707
